Disease: autosomal recessive nonsyndromic deafness 70
Species: Xenopus tropicalis
Database: Alliance of Genome Resources disease annotations
Description: An autosomal recessive nonsyndromic deafness that has material basis in mutation in the PNPT1 gene on chromosome 2p16.
Identifier: DOID:0110521
Synonyms: autosomal recessive deafness 70; autosomal recessive deafness 70, with or without adult-onset neurodegeneration; AUTOSOMAL RECESSIVE NONSYNDROMIC HEARING LOSS 70; DFNB70
Parent terms: is a autosomal recessive nonsyndromic deafness
Evidence codes: IEA electronic annotation

Associated genes (1):
- pnpt1 (polyribonucleotide nucleotidyltransferase 1): implicated via orthology, IEA based on PNPT1 (Hsa)
